Set: gsk3beta
Species: Homo sapiens
Database: Harmonizome dataset Phosphosite Textmining Biological Term Annotations
Set type: biological term
Association: protein-biological term associations by occurrence of biological term in abstracts of publications describing phosphosite on protein
Measurement: association by text-mining

Genes (154):
NR1D1, MYCN, PRKCZ, PAX3, SP1, GLI2, NFE2L1, FOXO1, GAP43, CEBPB, RAP1GAP, LRP6, RELA, MITF, RPS6KB1, PTEN, FBXO4, BMAL1, DYRK2, DPYSL3, EIF4EBP1, DNM1, CFL1, SNCAIP, JUN,
HSF1, CABYR, MYBPC3, DNM1L, DAB1, EEF2, MYB, AXIN1, NEUROG2, MAPK9, SGK1, ZBED3, APBB1, CHEK1, HDAC6, PRKACA, APC, CLASP2, H3C1, MAPK1, STAT3, BCR, LRP2, NFKB2, PRKCB,
TBK1, PPP2CA, ILK, SMAD2, MTOR, PRKCD, CRTC2, FOXO3, HDAC4, PTK2, IL33R, NCOA3, CCNE1, BORA, USF1, BCL3, MAPK14, DPYSL2, RDX, ADD2, BAX, DISC1, PPP1CA, CTNNB1, MYLK,
ACACA, EIF2S1, BASP1, DROSHA, BAD, AKT1, KDR, NACA, SSH2, ROR2, TSC2, MAPK8, MAPT, LRP1, SFPQ, MARK2, MACF1, PTTG1, CHEK2, NIFK, PLK1, MEF2D, MYOCD, CDK5, H2BC3,
SRC, EIF2B5, GSK3B, PXN, RB1, NFE2L2, GATA4, VHL, PSEN1, KAT5, PKD2, SUFU, PDX1, IRS2, ANKRD28, PDPK1, IRF3, CEBPA, PRKAA1, MYC, MUC1, CDK1, ZC3HAV1, HTR1B, CIITA,
CTNND1, TOP2A, CCND1, APP, MAPK3, CREB1, GPHN, MSN, NFKBIA, PRKCE, EZR, HRAS, TNKS, JUNB, MET, PPP1R2, RPS6, E2F1, GSK3A, ATXN3, SPAG5, CCND2, NEFH, DCX, CTPS1,
MAP2, SNAI1, GYS1, MAFA
